ksr1
Homo sapiens, Harmonizome dataset GeneRIF Biological Term Annotations

kinase suppressor of ras 1.  (NCBI Entrez Gene Database, 8844)

Set type: biological term
Association: gene-biological term associations from literature-supported statements describing functions of genes
Measurement: association by literature curation

Genes (21):
- AKAP13 (A-kinase anchoring protein 13)
- ARHGEF2 (Rho/Rac guanine nucleotide exchange factor 2)
- BRAF (B-Raf proto-oncogene, serine/threonine kinase)
- BRAP (BRCA1 associated protein)
- CCAR2 (cell cycle and apoptosis regulator 2)
- CFLAR (CASP8 and FADD like apoptosis regulator)
- CNKSR1 (connector enhancer of kinase suppressor of Ras 1)
- KSR1 (kinase suppressor of ras 1)
- KSR2 (kinase suppressor of ras 2)
- LSP1 (lymphocyte specific protein 1)
- MAP2K1 (mitogen-activated protein kinase kinase 1)
- MAPK1 (mitogen-activated protein kinase 1)
- MAPK3 (mitogen-activated protein kinase 3)
- MARK3 (microtubule affinity regulating kinase 3)
- PRKAA1 (protein kinase AMP-activated catalytic subunit alpha 1)
- RAF1 (Raf-1 proto-oncogene, serine/threonine kinase)
- RGS19 (regulator of G protein signaling 19)
- TNFSF10 (TNF superfamily member 10)
- TP53 (tumor protein p53)
- VRK2 (VRK serine/threonine kinase 2)
- YWHAG (tyrosine 3-monooxygenase/tryptophan 5-monooxygenase activation protein gamma)
